Organism: Homo sapiens
Source: Harmonizome dataset CTD Gene-Disease Associations
Set type: disease
Association: gene-disease associations by manual literature curation
Measurement: association by literature curation

Genes (143):
- RPL10 (ribosomal protein L10)
- IL7R (interleukin 7 receptor)
- RPL5 (ribosomal protein L5)
- CNOT3 (CCR4-NOT transcription complex subunit 3)
- MYB (MYB proto-oncogene, transcription factor)
- FBXW7 (F-box and WD repeat domain containing 7)
- TAL1 (TAL bHLH transcription factor 1, erythroid differentiation factor)
- PHF6 (PHD finger protein 6)
- LMO2 (LIM domain only 2)
- LMO1 (LIM domain only 1)
- ABCG2 (ATP binding cassette subfamily G member 2 (JR blood group))
- BCL11B (BCL11 transcription factor B)
- MTOR (mechanistic target of rapamycin kinase)
- NOTCH1 (notch receptor 1)
- PTPN2 (protein tyrosine phosphatase non-receptor type 2)
- TLX1 (T cell leukemia homeobox 1)
- ABCB1 (ATP binding cassette subfamily B member 1)
- ERBB2 (erb-b2 receptor tyrosine kinase 2)
- GSTM1 (glutathione S-transferase mu 1)
- BCL2L1 (BCL2 like 1)
- FAS (Fas cell surface death receptor)
- TYMS (thymidylate synthetase)
- BBC3 (BCL2 binding component 3)
- CDKN1B (cyclin dependent kinase inhibitor 1B)
- VCAM1 (vascular cell adhesion molecule 1)
- VDR (vitamin D receptor)
- F3 (coagulation factor III, tissue factor)
- PARP1 (poly(ADP-ribose) polymerase 1)
- HIF1A (hypoxia inducible factor 1 subunit alpha)
- BAX (BCL2 associated X, apoptosis regulator)
- CDKN1A (cyclin dependent kinase inhibitor 1A)
- ABCC1 (ATP binding cassette subfamily C member 1 (ABCC1 blood group))
- NQO1 (NAD(P)H quinone dehydrogenase 1)
- PPARD (peroxisome proliferator activated receptor delta)
- BCL2 (BCL2 apoptosis regulator)
- CASP3 (caspase 3)
- NPPB (natriuretic peptide B)
- TP53 (tumor protein p53)
- IFNG (interferon gamma)
- IL2 (interleukin 2)
- TGFB1 (transforming growth factor beta 1)
- FOXO1 (forkhead box O1)
- IL4 (interleukin 4)
- IGFBP3 (insulin like growth factor binding protein 3)
- RELA (RELA proto-oncogene, NF-kB subunit)
- FKBP5 (FKBP prolyl isomerase 5)
- VEGFA (vascular endothelial growth factor A)
- LMCD1 (LIM and cysteine rich domains 1)
- IGFBP5 (insulin like growth factor binding protein 5)
- PLAT (plasminogen activator, tissue type)
- TNFSF9 (TNF superfamily member 9)
- C1QA (complement C1q A chain)
- ABCC3 (ATP binding cassette subfamily C member 3)
- TFPI2 (tissue factor pathway inhibitor 2)
- FASLG (Fas ligand)
- BUB3 (BUB3 mitotic checkpoint protein)
- MCL1 (MCL1 apoptosis regulator, BCL2 family member)
- THBS1 (thrombospondin 1)
- TNF (tumor necrosis factor)
- IL6 (interleukin 6)
- BIRC2 (baculoviral IAP repeat containing 2)
- MUCL1 (mucin like 1)
- GCLC (glutamate-cysteine ligase catalytic subunit)
- RRM2 (ribonucleotide reductase regulatory subunit M2)
- CCND3 (cyclin D3)
- KLF2 (KLF transcription factor 2)
- DMD (dystrophin)
- PRC1 (protein regulator of cytokinesis 1)
- GPX3 (glutathione peroxidase 3)
- CYP3A4 (cytochrome P450 family 3 subfamily A member 4)
- CASP8 (caspase 8)
- CDK2 (cyclin dependent kinase 2)
- ATF3 (activating transcription factor 3)
- CSTA (cystatin A)
- PMP22 (peripheral myelin protein 22)
- TNFRSF10B (TNF receptor superfamily member 10b)
- F2 (coagulation factor II, thrombin)
- GBP1 (guanylate binding protein 1)
- TAFA5 (TAFA chemokine like family member 5)
- SPP1 (secreted phosphoprotein 1)
- TFAP2A (transcription factor AP-2 alpha)
- TGFBR3 (transforming growth factor beta receptor 3)
- FCGR2A (Fc gamma receptor IIa)
- SOD2 (superoxide dismutase 2)
- MYC (MYC proto-oncogene, bHLH transcription factor)
- NR3C1 (nuclear receptor subfamily 3 group C member 1)
- MKI67 (marker of proliferation Ki-67)
- CCN2 (cellular communication network factor 2)
- PRLR (prolactin receptor)
- IL5 (interleukin 5)
- TOP2A (DNA topoisomerase II alpha)
- CTSL (cathepsin L)
- BAD (BCL2 associated agonist of cell death)
- ABCC2 (ATP binding cassette subfamily C member 2)
- AKT1 (AKT serine/threonine kinase 1)
- RB1 (RB transcriptional corepressor 1)
- NPPA (natriuretic peptide A)
- HSD11B1 (hydroxysteroid 11-beta dehydrogenase 1)
- CES3 (carboxylesterase 3)
- CCL2 (C-C motif chemokine ligand 2)
- EPO (erythropoietin)
- CD69 (CD69 molecule)
- GSTA1 (glutathione S-transferase alpha 1)
- DUSP10 (dual specificity phosphatase 10)
- CXCL10 (C-X-C motif chemokine ligand 10)
- APOB (apolipoprotein B)
- CCNE1 (cyclin E1)
- MAP2K3 (mitogen-activated protein kinase kinase 3)
- TFPI (tissue factor pathway inhibitor)
- MPO (myeloperoxidase)
- IGF1 (insulin like growth factor 1)
- CYP3A5 (cytochrome P450 family 3 subfamily A member 5)
- EGF (epidermal growth factor)
- DNMT1 (DNA methyltransferase 1)
- KRT8 (keratin 8)
- CCNA2 (cyclin A2)
- DDIT3 (DNA damage inducible transcript 3)
- CEACAM1 (CEA cell adhesion molecule 1)
- EDNRB (endothelin receptor type B)
- HSPA1B (heat shock protein family A (Hsp70) member 1B)
- IL1B (interleukin 1 beta)
- DUSP4 (dual specificity phosphatase 4)
- EIF4EBP1 (eukaryotic translation initiation factor 4E binding protein 1)
- MAOA (monoamine oxidase A)
- DOK4 (docking protein 4)
- TAP1 (transporter 1, ATP binding cassette subfamily B member)
- LBP (lipopolysaccharide binding protein)
- SESN1 (sestrin 1)
- BTG2 (BTG anti-proliferation factor 2)
- MGMT (O-6-methylguanine-DNA methyltransferase)
- ID2 (inhibitor of DNA binding 2)
- UGCG (UDP-glucose ceramide glucosyltransferase)
- CCL5 (C-C motif chemokine ligand 5)
- TF (transferrin)
- CD14 (CD14 molecule)
- NME1 (NME/NM23 nucleoside diphosphate kinase 1)
- MMP3 (matrix metallopeptidase 3)
- FYN (FYN proto-oncogene, Src family tyrosine kinase)
- RPS6KB1 (ribosomal protein S6 kinase B1)
- GSK3B (glycogen synthase kinase 3 beta)
- HAMP (hepcidin antimicrobial peptide)
- ERBB3 (erb-b2 receptor tyrosine kinase 3)
- CD68 (CD68 molecule)

Gene list: Precursor T-Cell Lymphoblastic Leukemia-Lymphoma
Link: http://ctdbase.org/detail.go?type=disease&acc=MESH:D054218
